# STAT2 (signal transducer and activator of transcription 2) (part 5 of 5)

Organism: Homo sapiens
Source: GTRD 20.06
Method: at least one ChIP-seq meta-cluster of the factor in the promoter, -1000 to +100 bp from the transcription start site

Bound genes, continued:
RNU6-41P, RNU6-420P, RNU6-424P, RNU6-434P, RNU6-437P, RNU6-442P, RNU6-469P, RNU6-509P, RNU6-536P, RNU6-541P, RNU6-542P, RNU6-545P, RNU6-561P, RNU6-592P, RNU6-601P, RNU6-619P, RNU6-647P, RNU6-663P, RNU6-670P, RNU6-672P, RNU6-675P, RNU6-690P, RNU6-700P, RNU6-702P, RNU6-704P,
RNU6-716P, RNU6-723P, RNU6-730P, RNU6-766P, RNU6-792P, RNU6-793P, RNU6-797P, RNU6-8, RNU6-804P, RNU6-819P, RNU6-822P, RNU6-824P, RNU6-838P, RNU6-857P, RNU6-863P, RNU6-865P, RNU6-877P, RNU6-883P, RNU6-896P, RNU6-9, RNU6-901P, RNU6-902P, RNU6-904P, RNU6-918P, RNU6-924P,
RNU6-952P, RNU6-955P, RNU6-979P, RNU6-983P, RNU6-990P, RNU6ATAC16P, RNU6ATAC32P, RNU7-123P, RNU7-126P, RNU7-138P, RNU7-141P, RNU7-14P, RNU7-153P, RNU7-170P, RNU7-172P, RNU7-183P, RNU7-188P, RNU7-25P, RNU7-27P, RNU7-46P, RNU7-54P, RNU7-57P, RNU7-59P, RNVU1-14, RNVU1-15,
RNVU1-19, RNVU1-21, RNVU1-22, RNVU1-23, RNVU1-28, RNVU1-2A, RNVU1-3, RNVU1-31, RNVU1-34, RNVU1-4, RNY1, RNY3, RNY3P10, RNY3P11, RNY4, RNY4P16, RNY4P7, RO60, ROBO1, ROBO3, ROBO4, ROCK2, ROMO1, ROPN1L, ROR2,
RP1, RP2, RPA2, RPA3, RPAP3, RPE, RPF1, RPF2, RPGRIP1L, RPH3A, RPH3AL, RPL10A, RPL10P11, RPL12, RPL12P24, RPL13, RPL13A, RPL13AP16, RPL13P14, RPL17, RPL17-C18orf32, RPL17P24, RPL17P32, RPL17P41, RPL17P5,
RPL17P9, RPL18AP9, RPL18P12, RPL21, RPL21P111, RPL21P122, RPL21P13, RPL21P61, RPL21P80, RPL21P99, RPL22, RPL23, RPL23AP15, RPL23AP43, RPL23AP51, RPL23AP79, RPL23AP80, RPL23AP90, RPL23AP91, RPL24P5, RPL26L1, RPL26L1-AS1, RPL26P3, RPL27, RPL27A,
RPL28, RPL29, RPL30, RPL30P9, RPL31, RPL31P13, RPL31P20, RPL31P31, RPL31P41, RPL31P43, RPL31P60, RPL32P22, RPL32P3, RPL34, RPL34-DT, RPL34P1, RPL34P6, RPL35A, RPL35AP10, RPL35AP30, RPL35AP4, RPL35P1, RPL35P5, RPL36, RPL36AL,
RPL36P10, RPL37, RPL37A, RPL37A-DT, RPL37AP6, RPL37P9, RPL38, RPL39, RPL3P6, RPL4, RPL4P5, RPL5, RPL5P11, RPL5P21, RPL6, RPL6P13, RPL6P18, RPL6P23, RPL6P27, RPL6P4, RPL6P7, RPL7, RPL7A, RPL7AP24, RPL7AP25,
RPL7AP31, RPL7AP32, RPL7AP35, RPL7AP44, RPL7AP51, RPL7AP57, RPL7AP72, RPL7AP78, RPL7AP81, RPL7AP82, RPL7L1, RPL7L1P8, RPL7P11, RPL7P16, RPL7P25, RPL7P39, RPL7P47, RPL7P50, RPL7P61, RPL8, RPL9, RPL9P10, RPL9P15, RPL9P32, RPLP0,
RPLP0P12, RPLP0P4, RPLP0P5, RPLP1, RPLP1P3, RPLP2, RPLP2P4, RPN1, RPN2, RPP38, RPP38-DT, RPRD1A, RPRD1B, RPS10, RPS10-NUDT3, RPS10P22, RPS10P31, RPS11, RPS11P5, RPS12, RPS12P10, RPS12P15, RPS12P6, RPS13, RPS14,
RPS14P10, RPS15, RPS15A, RPS15AP12, RPS15AP18, RPS15AP23, RPS15AP29, RPS15AP35, RPS15AP4, RPS16, RPS17, RPS17P6, RPS18, RPS18P11, RPS19, RPS19BP1, RPS19P2, RPS2, RPS20, RPS26, RPS26P12, RPS26P22, RPS26P30, RPS26P59, RPS27,
RPS27A, RPS28, RPS29, RPS29P24, RPS29P32, RPS2P29, RPS2P39, RPS2P40, RPS2P57, RPS3, RPS3AP11, RPS3AP12, RPS3AP20, RPS3AP22, RPS3AP23, RPS3AP24, RPS3AP52, RPS3AP54, RPS3P2, RPS4X, RPS4XP20, RPS4Y1, RPS5P6, RPS6, RPS6KA1,
RPS6KA2, RPS6KA2-IT1, RPS6KA3, RPS6KB2, RPS6KL1, RPS6P9, RPS7, RPS7P3, RPS7P7, RPS7P8, RPS8, RPS9, RPS9P2, RPSA, RPSAP31, RPSAP48, RPSAP49, RPSAP57, RPSAP63, RPTOR, RPUSD2, RPUSD4, RRAGA, RRAGC, RRAGC-DT,
RRAS, RRAS2, RREB1, RRH, RRM1, RRN3P1, RRN3P4, RRP1, RRP12, RRP15, RRP7BP, RRS1, RRS1-DT, RSAD2, RSBN1L, RSC1A1, RSL1D1, RSPH1, RSPH1-DT, RSPH3, RSPH9, RSPO2, RSPRY1, RSRC1, RSRP1,
RTEL1, RTEL1-TNFRSF6B, RTF1, RTF2, RTKN2, RTL10, RTL9, RTN2, RTN4, RTN4IP1, RTN4R, RTP4, RTRAF, RTTN, RUBCN, RUFY1, RUFY2, RUFY3, RUFY4, RUNDC3B, RUNX1T1, RUNX3, RUSC1, RUSC1-AS1, RUSF1,
RUSF1-DT, RUVBL1, RWDD1, RWDD2A, RWDD2B, RWDD3, RWDD3-DT, RWDD4, RXFP4, RYK, RYR1, RYR2, RYR3, S100A10, S100A11, S100A15A, S100A2, S100A4, S100A6, S100A8, S100P, SAA1, SAAL1, SACK1A, SACK1A-AS1,
SACK1D, SACK1F, SACM1L, SACS, SACS-AS1, SAE1, SAG, SALL4P3, SAMD13, SAMD14, SAMD15, SAMD3, SAMD4B, SAMD9, SAMHD1, SAMM50P1, SAP130, SAP18, SAP30, SAP30-DT, SAP30BP, SAR1A, SARAF, SARM1, SARNP,
SARS2, SART1, SART3, SASH1, SASS6, SAT1, SAT1-DT, SATB1, SATB2, SAV1, SAXO1, SAXO6, SAYSD1, SBDS, SBF1, SBF1P1, SBF2, SBNO2, SC5D, SCAF1, SCAF11, SCAF8, SCAI, SCAMP1, SCAMP1-AS1,
SCAMP2, SCAMP3, SCAMP4, SCAMP5, SCAP, SCARA3, SCARB1, SCARB2, SCARNA16, SCARNA17, SCARNA2, SCARNA21B, SCDAL, SCEL, SCEL-AS1, SCFD1, SCFD2, SCFD2-AS1, SCG5, SCGB1A1, SCIN, SCLT1, SCLY, SCMH1, SCN3B,
SCN5A, SCN8A, SCN9A, SCNN1A, SCOC, SCP2, SCPEP1, SCRG1, SCRIB, SCRN2, SCUBE2, SCYL3, SDAD1, SDAD1P1, SDC1, SDC2, SDC3, SDCBP, SDCBP2, SDCCAG8, SDE2, SDF2, SDF2L1, SDHAF3, SDHAF4,
SDHAP2, SDHC, SDHD, SDK1, SDK2, SDR16C5, SDR39U1, SDSL, SEC13, SEC14L1, SEC16A, SEC1P, SEC22A, SEC22B, SEC22C, SEC23A, SEC23B, SEC24A, SEC24B, SEC24C, SEC24D, SEC31A, SEC61A2, SEC61B, SEC62,
SEC63, SECISBP2, SECISBP2L, SECTM1, SEH1L, SELE, SELENOH, SELENOK, SELENOM, SELENOOLP, SELENOP, SELENOW, SELL, SEMA3C, SEMA3E, SEMA3F, SEMA3G, SEMA4A, SEMA4B, SEMA4D, SEMA6A, SEMA6C, SEMA7A, SENP1, SENP3,
SENP6, SEPHS1P6, SEPTIN1, SEPTIN11, SEPTIN2, SEPTIN4, SEPTIN6, SEPTIN7P13, SEPTIN9, SERAC1, SERBP1, SERF2, SERGEF, SERINC4, SERINC5, SERP1, SERPINA10, SERPINA12, SERPINA3, SERPINB1, SERPINB11, SERPINB2, SERPINB5, SERPINB8, SERPIND1,
SERPING1, SERPINI1, SERPINI2, SERTAD2, SERTAD4, SETD1A, SETD1B, SETD3, SETD5, SETD6, SETD9, SETDB1, SEZ6L, SEZ6L2, SF1, SF3A1, SF3A3, SF3B1, SF3B2, SF3B3, SF3B4, SF3B5, SFN, SFPQ, SFR1,
SFSWAP, SFT2D1, SFT2D2, SFT2D3, SFTA2, SFTPC, SFXN3, SFXN4, SFXN5, SGCE, SGF29, SGK1, SGK2, SGK3, SGSH, SGSM1, SGTA, SH2B1, SH2B2, SH2B3, SH2D2A, SH2D3A, SH2D3C, SH2D4A, SH2D6,
SH2D7, SH3BGR, SH3BP2, SH3GL1, SH3GL2, SH3GLB1, SH3RF2, SH3TC2, SH3YL1, SHANK1, SHARPIN, SHC1, SHC4, SHE, SHFL, SHISA5, SHISAL2B, SHLD3, SHMT2, SHOC1, SHOC2, SHPK, SHPRH, SHQ1, SHTN1,
SI, SIAE, SIAH1, SIAH2, SIDT2, SIGIRR, SIGLEC1, SIGLEC15, SIGLECL1, SIGMAR1, SIK3, SIL1, SIM2, SIPA1, SIPA1L2, SIPA1L3, SIRAL1, SIRAL2, SIRT1, SIRT3, SIRT4, SIRT6, SIVA1, SKA1, SKAP1,
SKAP2, SKI, SKIC2, SKIC3, SKIC8, SKIDA1, SKOR1, SKP1, SLAIN1, SLAMF1, SLBP, SLC10A4, SLC11A2, SLC12A2, SLC12A2-DT, SLC12A6, SLC12A8, SLC13A3, SLC14A2, SLC15A2, SLC15A3, SLC15A4, SLC16A4, SLC16A6, SLC16A7,
SLC16A9, SLC17A5, SLC17A7, SLC17A8, SLC18B1, SLC19A3, SLC1A2-AS1, SLC1A3, SLC1A5, SLC20A1, SLC20A2, SLC22A11, SLC22A15, SLC22A16, SLC22A5, SLC22A7, SLC23A1, SLC24A1, SLC25A12, SLC25A13, SLC25A14, SLC25A23, SLC25A24, SLC25A25, SLC25A26,
SLC25A27, SLC25A32, SLC25A37, SLC25A38, SLC25A39, SLC25A44, SLC25A46, SLC25A5, SLC25A5-AS1, SLC25A51, SLC25A53, SLC25A6P3, SLC25A6P4, SLC26A10P, SLC26A2, SLC26A4, SLC26A6, SLC27A3, SLC27A5, SLC28A2, SLC29A1, SLC29A2, SLC29A3, SLC2A1, SLC2A1-DT,
SLC2A10, SLC2A13, SLC2A4, SLC2A8, SLC2A9, SLC30A6, SLC30A6-DT, SLC30A8, SLC30A9, SLC33A1, SLC33A2, SLC34A1, SLC34A3, SLC35A1, SLC35A3, SLC35A4, SLC35B1, SLC35B2, SLC35B3, SLC35C1, SLC35E1, SLC35E3, SLC35F1, SLC35F2, SLC35F4,
SLC35F5, SLC35F6, SLC35H1, SLC36A1, SLC36A2, SLC36A3, SLC37A1, SLC37A3, SLC38A1, SLC38A10, SLC38A11, SLC38A2, SLC38A3, SLC38A5, SLC38A7, SLC38A8, SLC38A9, SLC39A1, SLC39A11, SLC39A14, SLC39A2, SLC39A3, SLC39A6, SLC39A8, SLC39A9,
SLC3A1, SLC3A2, SLC40A1, SLC41A1, SLC41A2, SLC43A2, SLC44A1, SLC44A3-AS1, SLC45A4-AS1, SLC46A3, SLC47A1, SLC4A1AP, SLC4A1APP2, SLC4A5, SLC4A8, SLC4A8-AS1, SLC50A1, SLC52A2, SLC5A1, SLC5A3, SLC5A4P1, SLC60A1, SLC66A2, SLC66A3, SLC6A12,
SLC6A17, SLC6A5, SLC6A7, SLC6A9, SLC71A1, SLC71A3P, SLC75A1, SLC7A10, SLC7A4, SLC7A6OS, SLC7A7, SLC8B1, SLC9A1, SLC9A3, SLC9A8, SLC9A9, SLC9B1, SLC9B2, SLC9C2, SLC9D1, SLCO1C1, SLCO3A1, SLCO4A1, SLCO4C1, SLCO5A1,
SLCO5A1-AS1, SLEAR, SLFN12, SLFN12L, SLPI, SLTM, SLX4, SLX9, SMAD2, SMAD3, SMAD4, SMAD5, SMAD7, SMAD9, SMAP2, SMARCA2, SMARCA4, SMARCA5, SMARCAD1, SMARCAD1-DT, SMARCAL1, SMARCB1, SMARCC2, SMARCD1, SMARCD2,
SMARCE1, SMARCE1P7, SMASR, SMBD1P, SMC1A, SMC2, SMC3, SMC4P1, SMC5, SMC6, SMCHD1, SMCO4, SMCR8, SMG1, SMG1P3, SMG5, SMG6, SMG7, SMG7-AS1, SMG8, SMG9, SMIM12, SMIM2-AS1, SMIM20, SMIM24,
SMIM26, SMIM29, SMIM31, SMIM35, SMIM47, SMIM7, SMKR1, SMNDC1, SMNP, SMO, SMPD1, SMPD3, SMPD4, SMPDL3A, SMTN, SMTNL2, SMU1, SMUG1, SMYD2, SMYD3, SNAI3-AS1, SNAP23, SNAP25-AS1, SNAP29, SNAP47,
SNAP91, SNAPC3, SNAPC4, SNAPC5, SNCAIP, SNCAIP-AS3, SND1, SNED1, SNF8, SNHG1, SNHG11, SNHG12, SNHG16, SNHG17, SNHG20, SNHG21, SNHG25, SNHG3, SNHG31, SNHG33, SNHG5, SNHG7, SNHG8, SNIP1, SNORA1,
SNORA13, SNORA16A, SNORA21, SNORA24, SNORA24B, SNORA25, SNORA26, SNORA31B, SNORA33, SNORA38, SNORA50C, SNORA52, SNORA57, SNORA63D, SNORA63E, SNORA72, SNORA73A, SNORA74A, SNORA74B, SNORA78, SNORA8, SNORC, SNORD100, SNORD101, SNORD104,
SNORD111, SNORD113-6, SNORD115-12, SNORD116-18, SNORD12C, SNORD13, SNORD15A, SNORD19, SNORD1C, SNORD25, SNORD26, SNORD27, SNORD28, SNORD38D, SNORD3H, SNORD3J, SNORD46, SNORD4A, SNORD50B, SNORD54, SNORD55, SNORD58B, SNORD63B, SNORD7, SNORD84,
SNORD95, SNORD99, SNRK, SNRNP25, SNRNP27, SNRNP40, SNRPA1, SNRPA1-DT, SNRPC, SNRPD1, SNRPE, SNRPF, SNRPF-DT, SNRPFP3, SNRPG, SNTB1, SNTG1, SNTN, SNU13, SNX1, SNX10, SNX10-AS1, SNX12, SNX13, SNX14,
SNX16, SNX17, SNX2, SNX21, SNX25P1, SNX27, SNX29, SNX3, SNX31, SNX33, SNX5, SNX6, SNX8, SNX9, SOBP, SOCS1, SOCS2, SOCS3, SOCS3-DT, SOCS4, SOCS5, SOD2, SORBS2, SORBS3, SORL1,
SORT1, SOX1, SOX12, SOX13, SOX18, SOX2-OT, SOX5, SOX6, SP1, SP100, SP110, SP140L, SP2, SP3, SP5, SP6, SP7, SP8, SPA17, SPACA6, SPACA9, SPAG1, SPAG16, SPAG17, SPAG4,
SPAG5, SPAG7, SPAG8, SPAG9, SPARC, SPARCL1, SPART, SPAST, SPATA1, SPATA17, SPATA2, SPATA24, SPATA31E1, SPATA31F3, SPATA32, SPATA41, SPATA42, SPATA6, SPATA6L, SPATS2, SPATS2L, SPCS1, SPCS2, SPDL1, SPDYA,
SPECC1P2, SPEF2, SPEG, SPEN, SPG11, SPHK1, SPIC, SPIDR, SPIN1, SPIN2A, SPIN4, SPINK2, SPINK4, SPINT1, SPINT1-AS1, SPINT2, SPMAP1, SPMIP3, SPMIP6, SPNS1, SPNS2, SPOCK1, SPOCK3, SPOP, SPOUT1,
SPP1, SPPL2A, SPRED1, SPRED2, SPRED3, SPRR2A, SPRR2B, SPRR2D, SPRR2G, SPRR4, SPRTN, SPRY2, SPRYD3, SPRYD4, SPSB3, SPTAN1, SPTBN1, SPTBN4, SPTLC1, SPTLC1P3, SPTLC1P5, SPTSSB, SPTY2D1, SQLE, SQLE-DT,
SQSTM1, SRA1, SRBD1, SRC, SRCAP, SRCIN1, SRD5A3, SRD5A3-AS1, SREBF1, SREBF2, SREK1IP1, SRFBP1, SRGAP1, SRGAP2, SRGAP3, SRI, SRP54, SRP72, SRPK1, SRPK2, SRPRA, SRPRB, SRR, SRRD, SRRM1,
SRRM2, SRRM2-AS1, SRRM5, SRRT, SRSF1, SRSF11, SRSF2, SRSF3, SRSF4, SRSF5, SRSF6, SRSF9, SS18, SS18L2, SS18L2P2, SSB, SSBP1, SSBP2, SSBP3, SSBP4, SSH3, SSNA1, SSPOP, SSR1, SSR3,
SSRP1, SSTR5-AS1, SSX2IP, ST13, ST13P15, ST20, ST20-MTHFS, ST3GAL1, ST3GAL2, ST3GAL3, ST3GAL4, ST3GAL6, ST6GAL1, ST6GAL2, ST6GALNAC2, ST6GALNAC3, ST6GALNAC4P1, ST6GALNAC6-1, ST7-OT4, ST7L, ST8SIA1, ST8SIA3, STAC, STAG3, STAG3L4,
STAG3L5P, STAM2, STAMBP, STAP2, STARD10, STARD3, STARD4, STARD8, STARD9, STAT1, STAT2, STAT3, STAT4, STAT4-AS1, STAT6, STAU1, STAU2, STAU2-AS1, STEAP4, STIM1, STIM2, STIM2-AS1, STING1, STIP1, STK10,
STK11, STK16, STK32C, STK33, STK35, STK36, STK38L, STMN2, STMN3, STMN4, STOML1, STOML2, STON2, STOX2, STPG2, STPG4, STRA6, STRADB, STRIP1, STRIP2, STRIT1, STT3A, STT3B, STX18, STX18-AS1,
STX7, STX8, STXBP1, STXBP2, STXBP3, STXBP5-AS1, SUB1, SUCLA2, SUCLG2, SUDS3, SUGP1, SUGP2, SUGT1, SUGT1-DT, SUGT1P3, SULF1, SULT1C2P2, SULT1E1, SULT2B1, SUMF2, SUMO2P16, SUN1, SUN2, SUN3, SUN5,
SUPT16H, SUPT3H, SUPT4H1, SUPT5H, SUPT6H, SUPT7L, SUPV3L1, SURF1, SURF2, SURF6, SUSD1, SV2C, SVBP, SVIP, SWI5, SWT1, SYBU, SYCE2, SYCP3, SYF2, SYNCRIP, SYNE1, SYNE3, SYNGAP1, SYNGR1,
SYNGR3, SYNJ1, SYNJ2, SYNJ2-IT1, SYNPO2, SYNPR, SYNRG, SYS1, SYS1-DBNDD2, SYT12, SYT16, SYT7, SYT8, SYTL2, SYTL3, SYVN1, SZRD1, SZT2, SZT2-AS1, TAAR2, TAAR6, TAB1, TACC1, TACC3, TACO1,
TACR2, TADA2A, TADA2B, TADA3, TAF1, TAF10, TAF11, TAF12, TAF15, TAF1A, TAF1A-AS1, TAF1B, TAF1C, TAF1D, TAF2, TAF5, TAF5L, TAF6, TAF6L, TAF8, TAF9, TAFA2, TAGAP-AS1, TAL1, TALDO1,
TAMM41, TANAR, TANC1, TANGO2, TANGO6, TANK, TAOK1, TAOK2, TAOK3, TAP1, TAP2, TAPBP, TARBP1, TARBP2, TARDBP, TARS1, TARS2, TARS3, TAS1R1, TAS1R2, TAS2R38, TAS2R39, TASOR2, TASP1, TAT-AS1,
TATDN1, TATDN3, TBC1D1, TBC1D12, TBC1D14, TBC1D17, TBC1D19, TBC1D2, TBC1D22A, TBC1D24, TBC1D2B, TBC1D31, TBC1D32, TBC1D4, TBC1D5, TBC1D8, TBC1D8B, TBC1D9, TBC1D9B, TBCA, TBCB, TBCCD1, TBCD, TBKBP1, TBL1X,
TBL1XR1, TBL2, TBL3, TBPL1, TBR1, TBX18, TBX19, TBX3, TBX3-AS1, TBX6, TBXA2R, TBXAS1, TC2N, TCAF1, TCAIM, TCEA1, TCEANC, TCERG1, TCF12, TCF25, TCF3, TCF4, TCF7, TCF7L1, TCF7L2,
TCHH, TCHP, TCIRG1, TCL1A, TCN2, TCOF1, TCP1, TCP11L2, TCTA, TCTN1, TDG, TDH-AS1, TDP1, TDP2, TDRD12, TDRD7, TDRG1, TDRKH, TDRKH-AS1, TECPR1, TECRL, TEDC1, TEDC2-AS1, TEDDM1, TEF,
TEFM, TEKT2, TEKT5, TELO2, TENM2, TENM3, TENT2, TENT5A, TENT5C-DT, TERF2, TESPA1, TEX10, TEX14, TEX14BP, TEX15, TEX19, TEX26-AS1, TEX264, TEX41, TEX54, TEX9, TFAP2A, TFAP2B, TFAP2D, TFAP2E,
TFB1M, TFCP2, TFDP2, TFEB, TFF2, TFG, TFPT, TFR2, TFRC, TGFA, TGFB2, TGFB3, TGFBR3, TGIF1, TGM5, TGS1, THADA, THAP10, THAP11, THAP12, THAP12P8, THAP2, THAP3, THAP3P1, THAP4,
THAP5, THAP6, THAP9, THAP9-AS1, THBS2, THBS3, THBS3-AS1, THBS4, THEM4, THEM6, THG1L, THNSL2, THOC1, THOC2, THOC6, THRA, THRB, THRSP, THTPA, THUMPD1, THUMPD3-AS1, THY1, TIA1, TIAM2, TICAM1,
TICRR, TIE1, TIFA, TIGAR, TIGD1, TIGD4, TIGD5, TIGD6, TIGD7, TIMM10B, TIMM13, TIMM17A, TIMM17B, TIMM21, TIMM22, TIMM23, TIMM23B, TIMM29, TIMM44, TIMM8B, TIMM9, TIMP4, TINF2, TIPARP, TIPE1,
TIPIN, TIRAP-AS1, TJAP1, TJP1, TJP2, TJP3, TK1, TK2, TKFC, TLCD1, TLCD3A, TLCD3B, TLDC2, TLE2, TLE3, TLE4, TLK1, TLK2, TLN1, TLN2, TLR10, TLR2, TM2D1, TM2D3, TM4SF18,
TM4SF19, TM4SF19-AS1, TM4SF20, TM4SF4, TM7SF3, TM9SF2, TMA16, TMBIM1, TMBIM4, TMBIM6, TMC1, TMC5-AS1, TMC6, TMCO1, TMCO6, TMED10, TMED2, TMED5, TMED7, TMED7-TICAM2, TMEFF1, TMEFF2, TMEM101, TMEM106A, TMEM106B,
TMEM108, TMEM116, TMEM117, TMEM120A, TMEM121, TMEM123, TMEM125, TMEM126A, TMEM126B, TMEM127, TMEM128, TMEM129, TMEM131, TMEM132A, TMEM132D-AS1, TMEM134, TMEM135, TMEM138, TMEM140, TMEM14B, TMEM14B-DT, TMEM150B, TMEM158, TMEM160, TMEM161B,
TMEM161B-DT, TMEM164, TMEM165, TMEM167B, TMEM168, TMEM169, TMEM170A, TMEM175, TMEM18, TMEM18-DT, TMEM182, TMEM183A, TMEM184A, TMEM184B, TMEM185B, TMEM186, TMEM196, TMEM198B, TMEM203, TMEM208, TMEM216, TMEM217, TMEM218, TMEM219, TMEM222,
TMEM223, TMEM230, TMEM232, TMEM234, TMEM238, TMEM238L, TMEM242, TMEM243, TMEM245, TMEM248, TMEM25, TMEM253, TMEM254, TMEM259, TMEM260, TMEM263, TMEM268, TMEM269, TMEM273, TMEM30A-DT, TMEM35B, TMEM38A, TMEM38B, TMEM39A, TMEM41A,
TMEM42, TMEM43, TMEM44, TMEM45B, TMEM50B, TMEM53, TMEM59, TMEM62, TMEM63C, TMEM65, TMEM67, TMEM68, TMEM69, TMEM70, TMEM72-AS1, TMEM79, TMEM87A, TMEM87B, TMEM9, TMEM91, TMEM94, TMEM97, TMEM97P1, TMF1, TMIGD1,
TMLHE, TMPO, TMPO-AS1, TMPRSS11BNL, TMPRSS11E, TMPRSS15, TMPRSS3, TMSB4X, TMTC1, TMUB2, TMX1, TMX2, TMX2-CTNND1, TMX3, TNC, TNFAIP1, TNFAIP3, TNFRSF10A, TNFRSF10A-DT, TNFRSF10B, TNFRSF10C, TNFRSF11B, TNFRSF12A, TNFRSF13C, TNFRSF19,
TNFRSF1A, TNFRSF21, TNFSF10, TNFSF13B, TNFSF18, TNFSF4, TNFSF9, TNIP1, TNK1, TNK2, TNKS, TNKS2, TNKS2-DT, TNN, TNNC1, TNNT2, TNPO1, TNPO2, TNPO3, TNRC18, TNRC6A, TNRC6B, TNS1, TNS2, TNS2-AS1,
TOB1, TOB1-AS1, TOB2, TOLLIP, TOM1, TOMM22, TOMM40L, TOMM6, TOMM7, TOMM70, TOP1, TOP1MT, TOP3A, TOP3B, TOP6BL, TOPAZ1, TOPORS, TOR1A, TOR1AIP1, TOR1B, TOR3A, TOX2, TOX4, TP53, TP53AIP1,
TP53BP1, TP53BP2, TP53I11, TP53INP2, TPCN1, TPD52L1, TPD52L2, TPGS2, TPH1, TPI1, TPI1P2, TPK1, TPM1, TPM2, TPM3, TPM4, TPP1, TPP2, TPPP2, TPR, TPRA1, TPRG1, TPRN, TPRX1, TPT1,
TRA2B, TRAF2, TRAF3IP2, TRAF3IP2-AS1, TRAF3IP3, TRAF4, TRAF6, TRAIP, TRAJ11, TRAJ27, TRAJ28, TRAJ32, TRAJ41, TRAJ42, TRAJ44, TRAJ48, TRAJ51, TRAJ8, TRAK1, TRAK2, TRAM1, TRAP1, TRAPPC1, TRAPPC11, TRAPPC13,
TRAPPC14, TRAPPC2L, TRAPPC3L, TRAPPC5, TRAPPC6B, TRAPPC8, TRAPPC9, TRAT1, TRAV16, TRAV18, TRAV21, TRAV22, TRAV25, TRAV34, TRAV38-1, TRAV41, TRBJ1-1, TRBJ1-2, TRBV20OR9-2, TRBV25OR9-2, TRBV4-1, TRBV5-6, TRBV7-2, TRBV8-1, TRCG1P,
TRCR1, TRD-AS1, TRDMT1, TREM2, TREML4, TRERF1, TREX1, TRHDE, TRHR, TRIAP1, TRIB1, TRIB2, TRIM11, TRIM13, TRIM14, TRIM21, TRIM22, TRIM23, TRIM24, TRIM25, TRIM26, TRIM28, TRIM3, TRIM31, TRIM33,
TRIM34, TRIM35, TRIM37, TRIM38, TRIM44, TRIM5, TRIM52, TRIM56, TRIM6, TRIM6-TRIM34, TRIM61, TRIM67, TRIM69, TRIO, TRIP10, TRIP12, TRIP13, TRIP4, TRIR, TRIT1, TRMT1, TRMT10A, TRMT10BP1, TRMT10C, TRMT11,
TRMT13, TRMT44, TRMT61B, TRMT9B, TRMU, TRPC6P1, TRPM1, TRPM3, TRPM4, TRPM7, TRPM8, TRPS1, TRPT1, TRPV2, TRPV4, TRRAP, TRUB1, TRUB2, TSACC, TSBP1, TSC22D1, TSC22D1-AS1, TSC22D2, TSC22D3, TSC22D4,
TSEN2, TSEN54, TSFM, TSG101, TSGA10, TSGA13, TSHR, TSLIG1, TSLIG2, TSLIG3B, TSLIG3C, TSN, TSNARE1, TSNAX, TSNAX-DISC1, TSNAX-DT, TSNAXIP1, TSPAN11, TSPAN12, TSPAN13, TSPAN18, TSPAN3, TSPAN31, TSPAN4, TSPAN8,
TSPOAP1-AS1, TSR2, TSSC4, TSSK4, TSTD1, TSTD2, TSTD3, TTBK1, TTBK2, TTC1, TTC12, TTC13, TTC17, TTC19, TTC24, TTC27, TTC28, TTC28-AS1, TTC32, TTC33, TTC36, TTC36-AS1, TTC39A, TTC39A-AS1, TTC39B,
TTC39C, TTC39CP1, TTC41P, TTC4P1, TTC7A, TTC7B, TTF2, TTI1, TTI2, TTK, TTLL5, TTLL7, TTLL9, TTPAL, TUBA3FP, TUBB, TUBB3, TUBB4A, TUBB4B, TUBB4BP1, TUBB4BP2, TUBB6, TUBB8P1, TUBB8P6, TUBBP1,
TUBG1, TUBG2, TUBGCP2, TUBGCP3, TUBGCP5, TUBGCP6, TUFT1, TULP1, TULP4, TUSC2, TUT1, TUT4, TWF1, TWF2-DT, TWNK, TWSG1, TWSG1-DT, TXK, TXLNA, TXN2, TXNDC12, TXNDC15, TXNDC16, TXNDC17, TXNIP,
TXNL1, TXNL4A, TXNL4B, TXNRD1, TXNRD2, TYK2, TYMP, TYMS, TYSND1, TYW2, TYW3, TYW5, TZMP1, U2AF1L4, U2SURP, U2SURP-AS1, U6, UAP1L1, UBA1, UBA5, UBA52, UBA6-DT, UBA7, UBAC2, UBAP2,
UBAP2L, UBASH3B, UBB, UBC, UBE2A, UBE2B, UBE2C, UBE2D1, UBE2D2, UBE2D3, UBE2D4, UBE2E1, UBE2F, UBE2F-SCLY, UBE2G2, UBE2H, UBE2I, UBE2L6, UBE2O, UBE2Q1, UBE2Q1-AS1, UBE2Q2, UBE2T, UBE2W, UBE2Z,
UBE3B, UBE3C, UBE3D, UBE4A, UBE4B, UBFD1, UBIAD1, UBL5, UBLCP1, UBN1, UBN2, UBOX5, UBQLN1, UBQLN1-AS1, UBQLN2, UBQLN4, UBR1, UBR3, UBR4, UBR5, UBR7, UBTF, UBXN1, UBXN2A, UBXN2B,
UBXN6, UBXN7, UBXN8, UCHL1, UCHL3, UCHL5, UCP3, UEVLD, UFC1, UFD1, UFM1, UFSP1, UFSP2, UGDH, UGDH-AS1, UGGT2, UGT1A6, UGT8, UHMK1, UHRF2, UIMC1, ULBP3, ULK2, ULK3, ULK4,
UMAD1, UMODL1, UMPS, UNC119, UNC119B, UNC13B, UNC13C, UNC13D, UNC45A, UNC50, UNC80, UNC93B1, UNG, UNK, UNKL, UPB1, UPF1, UPK2, UPP1, UPP2, UQCC1, UQCC4, UQCC5, UQCC6, UQCRB,
UQCRB-AS1, UQCRC1, UQCRC2, UQCRC2P1, UQCRFS1-DT, UQCRH, UQCRHP1, UQCRQ, URAHP, URB1, URB2, URGCP, URGCP-MRPS24, UROD, UROS, USB1, USE1, USF1, USF3, USH1C, USH2A, USH2A-AS2, USO1, USP1, USP10,
USP14, USP15, USP16, USP19, USP2, USP20, USP22, USP24, USP25, USP3, USP3-AS1, USP30, USP31, USP32, USP34, USP34-DT, USP36, USP37, USP38, USP39, USP4, USP42, USP43, USP44, USP45,
USP48, USP49, USP53, USP54, USP8, USP9X, USPL1, UST, UTP11, UTP18, UTP20, UTP23, UTP25, UTP3, UTP4, UTP6, UTRN, UVSSA, UXS1, UXT, UXT-AS1, VAC14, VANGL1, VAPA, VARS1,
VARS2, VASH2, VASP, VAT1L, VAV1, VAV3, VCAM1, VCP, VCPIP1, VCPKMT, VCX2, VDAC1, VDAC1P13, VDAC3, VDR, VEGFA, VESTAR, VGLL4, VHL, VIL1, VILL, VIM, VIM-AS1, VIPAS39, VIRMA,
VIRMA-DT, VLDLR, VLDLR-AS1, VMA12, VMP1, VN1R108P, VN1R40P, VN1R48P, VN1R99P, VN2R10P, VOPP1, VPS11, VPS13A, VPS13B, VPS13B-DT, VPS13D, VPS25, VPS26C, VPS29, VPS33A, VPS33B, VPS35L, VPS36, VPS37A, VPS37C,
VPS39, VPS41, VPS45, VPS4B, VPS50, VPS51, VPS52, VPS54, VPS72, VPS9D1, VRK1, VRK3, VRTN, VSIG10, VSTM1, VSX1, VTA1, VTCN1, VTI1B, VTRNA1-1, VWA5B2, VWA8, VWA8-AS1, VWC2, VWCE,
VWDE, VXN, WAC, WARS1, WARS2, WARS2-AS1, WASF2, WASHC2A, WASHC2C, WASHC2FP, WASHC4, WASHC5, WASL-DT, WBP1, WBP11, WBP2, WBP4, WDCP, WDFY1, WDFY2, WDHD1, WDPCP, WDR11, WDR11-DT, WDR12,
WDR13, WDR18, WDR19, WDR24, WDR25, WDR26, WDR27, WDR31, WDR33, WDR37, WDR38, WDR41, WDR45, WDR45B, WDR46, WDR47, WDR48, WDR49, WDR53, WDR55, WDR6, WDR64, WDR7, WDR70, WDR72,
WDR73, WDR74, WDR75, WDR81, WDR82, WDR83, WDR83OS, WDR90, WDR93, WDR97, WDSUB1, WEE1, WEE2-AS1, WFDC11, WFDC13, WFDC3, WFDC9, WFIKKN2, WHAMM, WHR1, WHRN, WHSC1L2P, WIPF1-AS1, WLS, WNK1,
WNK2, WNT10B, WNT2B, WRAP53, WRAP73, WRN, WRNIP1, WSB1, WSB2, WSCD2, WT1, WTAP, WWC1, WWP1, WWP2, WWTR1, XAF1, XIAP, XIRP2, XIST, XNDC1N, XPA, XPC, XPNPEP1, XPNPEP3,
XPO1, XPO6, XPO7, XPOT, XPR1, XRCC1, XRCC2, XRCC3, XRCC5, XRCC6P3, XRN1, XRN2, XRRA1, XTBD1, XXYLT1, YAP1, YAP1P1, YARS1, YBEY, YBX1, YEATS4, YIF1A, YIPF1, YIPF2, YIPF3,
YIPF6, YIPF7, YKT6, YLPM1, YME1L1, YPEL2, YRDC, YTHDC1, YTHDC2, YTHDF1, YTHDF2, YTHDF3, YWHAB, YWHAE, YWHAH, YWHAQ, YWHAQP9, YWHAZ, YY1AP1, Y_RNA, Z68871.1, Z82198.1, Z82244.2, Z83818.2, Z92544.2,
Z93241.1, Z94721.1, Z97205.1, Z98742.1, Z98749.1, Z98752.4, Z98884.1, ZAR1L, ZBED3, ZBED3-AS1, ZBED4, ZBED5, ZBED6, ZBED8L, ZBP1, ZBTB1, ZBTB11, ZBTB17, ZBTB20, ZBTB25, ZBTB26, ZBTB3, ZBTB32, ZBTB34, ZBTB35,
ZBTB37, ZBTB38, ZBTB4, ZBTB40, ZBTB41, ZBTB43, ZBTB44, ZBTB45, ZBTB48, ZBTB6, ZBTB7B, ZBTB8A, ZBTB9, ZC2HC1A, ZC3H10, ZC3H11A, ZC3H12A, ZC3H13, ZC3H3, ZC3H7B, ZC3H8, ZC3HAV1, ZC3HAV1L, ZC3HC1, ZCCHC10,
ZCCHC17, ZCCHC2, ZCCHC4, ZCCHC7, ZCCHC8, ZCCHC9, ZCRB1, ZCWPW2, ZDHHC1, ZDHHC11, ZDHHC17, ZDHHC2, ZDHHC20, ZDHHC24, ZDHHC3, ZDHHC4, ZDHHC7, ZEB1, ZEB2, ZER1, ZFAND1, ZFAND2A, ZFAND2A-DT, ZFAND2AP1, ZFAND3,
ZFAND3-DT, ZFAND5, ZFAND6, ZFAS1, ZFC3H1, ZFHX2, ZFHX4, ZFP1, ZFP14, ZFP2, ZFP62, ZFP69B, ZFP91, ZFPL1, ZFPM2, ZFR, ZFYVE1, ZFYVE19, ZFYVE26, ZFYVE27, ZFYVE9, ZGPAT, ZHX1, ZHX3, ZIC2,
ZKSCAN1, ZKSCAN2, ZKSCAN4, ZMAT2, ZMAT3, ZMIZ1, ZMIZ2, ZMPSTE24, ZMYM1, ZMYM2, ZMYM4, ZMYM5, ZMYM6, ZMYND12, ZMYND8, ZNF10, ZNF101, ZNF101P2, ZNF107, ZNF114, ZNF133, ZNF136, ZNF140, ZNF143, ZNF143-AS1,
ZNF146, ZNF148, ZNF154, ZNF165, ZNF174, ZNF177, ZNF18, ZNF180, ZNF181, ZNF184, ZNF19, ZNF195, ZNF2, ZNF20, ZNF200, ZNF202, ZNF205, ZNF212, ZNF213, ZNF213-AS1, ZNF214, ZNF219, ZNF224, ZNF226, ZNF23,
ZNF230-DT, ZNF24, ZNF251, ZNF252P, ZNF252P-AS1, ZNF26, ZNF263, ZNF264, ZNF267, ZNF268, ZNF276, ZNF28, ZNF280D, ZNF282, ZNF292, ZNF3, ZNF302, ZNF311, ZNF316, ZNF318, ZNF320, ZNF324, ZNF326, ZNF334, ZNF335,
ZNF337-AS1, ZNF33B, ZNF341, ZNF343, ZNF345, ZNF346, ZNF35, ZNF354A, ZNF354B, ZNF365, ZNF383, ZNF385C, ZNF385D, ZNF391, ZNF395, ZNF397, ZNF398, ZNF407, ZNF408, ZNF410, ZNF425, ZNF429, ZNF431, ZNF438, ZNF440,
ZNF443, ZNF444, ZNF446, ZNF449, ZNF45, ZNF451, ZNF460, ZNF461, ZNF468, ZNF473, ZNF488, ZNF501, ZNF507, ZNF511, ZNF511-PRAP1, ZNF512, ZNF514, ZNF516, ZNF517, ZNF528, ZNF529, ZNF540, ZNF546, ZNF552, ZNF556,
ZNF559-ZNF177, ZNF561, ZNF561-AS1, ZNF562, ZNF569, ZNF570, ZNF573, ZNF574, ZNF575, ZNF576, ZNF577, ZNF580, ZNF581, ZNF584, ZNF586, ZNF587B, ZNF589, ZNF594, ZNF594-DT, ZNF598, ZNF608, ZNF609, ZNF614, ZNF616, ZNF621,
ZNF622, ZNF623, ZNF627, ZNF629, ZNF638, ZNF639, ZNF644, ZNF646, ZNF653, ZNF654, ZNF66, ZNF668, ZNF669, ZNF670, ZNF670-ZNF695, ZNF674, ZNF674-AS1, ZNF684, ZNF687, ZNF689, ZNF691, ZNF691-DT, ZNF692, ZNF692-DT, ZNF695,
ZNF7, ZNF704, ZNF706, ZNF710, ZNF721, ZNF730, ZNF735, ZNF737, ZNF747, ZNF747-DT, ZNF750, ZNF75A, ZNF75D, ZNF76, ZNF764, ZNF77, ZNF770, ZNF771, ZNF775, ZNF778, ZNF778-DT, ZNF783, ZNF784, ZNF785, ZNF786,
ZNF789, ZNF790, ZNF800, ZNF804B, ZNF805, ZNF81, ZNF818P, ZNF827, ZNF83, ZNF830, ZNF839, ZNF84, ZNF84-DT, ZNF843, ZNF860, ZNF861P, ZNF862, ZNF875, ZNF878, ZNF892, ZNF90, ZNFX1, ZNHIT2, ZNRD2, ZNRF1,
ZNRF3-AS1, ZP3P1, ZP4, ZPLD1, ZRANB3, ZSCAN16-AS1, ZSCAN18, ZSCAN21, ZSCAN22, ZSCAN25, ZSCAN31, ZSCAN32, ZSCAN9, ZSWIM3, ZSWIM4, ZSWIM7, ZSWIM8, ZW10, ZWILCH, ZYG11A, ZYX, ZZZ3
